ganglioside biosynthetic process via lactosylceramide
Homo sapiens, miEAA, miRPathDB GO Biological process mature

microRNAs (1):
- hsa-miR-205-5p
